Organism: Rattus norvegicus
Source: Gene Ontology annotations
Aspect: molecular function
Evidence codes: IBA biological aspect of ancestor; IDA direct assay; IEA electronic annotation; ISO sequence orthology; ISS sequence or structural similarity; NAS non-traceable author statement; TAS traceable author statement

Genes annotated directly (15):
- Slc4a11 (solute carrier family 4 member 11): enables, IEA; ISO
- Atp6v1b1 (ATPase H+ transporting V1 subunit B1): enables, ISS; IEA; ISO
- Slc36a1 (solute carrier family 36 member 1): enables, IDA PMID:11390972; IDA PMID:12598615
- Atp6v1g1 (ATPase H+ transporting V1 subunit G1): contributes to, IEA; ISO
- Ucp2 (uncoupling protein 2): enables, ISS; IBA; IEA; ISO
- Slc46a1 (solute carrier family 46 member 1): enables, IEA; ISO
- Atp6v1c1 (ATPase H+ transporting V1 subunit C1): contributes to, IEA; ISO | enables, IEA
- Atp6v0c (ATPase H+ transporting V0 subunit C): contributes to, ISO | enables, IEA
- Ucp3 (uncoupling protein 3): enables, TAS PMID:15464300; IBA; IEA; ISO
- Atp6v1d (ATPase H+ transporting V1 subunit D): contributes to, IEA; ISO
- Slc5a4 (solute carrier family 5 member 4): enables, IDA PMID:22301059; IEA; ISO
- Atp6v0b (ATPase H+ transporting V0 subunit B): contributes to, ISO | enables, IEA
- Ucp1 (uncoupling protein 1): enables, IBA; IEA; ISO
- Tcirg1 (T-cell immune regulator 1, ATPase H+ transporting V0 subunit A3): enables, NAS PMID:16621796
- Slc25a11 (solute carrier family 25 member 11): enables, ISS; ISO

Genes annotated directly: enables, IEA (18):
Atp5me, LOC120097069, Atp5mc1l1, LOC120094262, Atp5mc3, Atp5pf, mt-Atp8, Atp5mc2, Atp5mgl3, Atp5mc2l1, Atp5mc2l2, Atp5mg, mt-Atp6, ENSRNOG00000066253, Atp5pb, Atp5mc1, Atp6v1c2, Atp5pd

Genes annotated directly: contributes to, ISO (6):
- Atp6v1h (ATPase H+ transporting V1 subunit H)
- Atp6v1a (ATPase H+ transporting V1 subunit A)
- Atp6v0e1 (ATPase H+ transporting V0 subunit e1)
- Atp6v0d1 (ATPase H+ transporting V0 subunit D1)
- Atp6v1f (ATPase H+ transporting V1 subunit F)
- Atp6v0a2 (ATPase H+ transporting V0 subunit a2)

Genes annotated directly: enables, ISO (5):
Slc11a2 Slc25a14 Slc25a27 Slc25a4 Slc25a5

Further genes annotated to more specific terms (119):
Ang Asic5 Atp12a Atp4a Atp5f1a Atp5f1b Atp5f1c Atp5f1d Atp5f1e Atp5mf Atp5po Atp6v0a1 Atp6v0a4 Atp6v0d2 Atp6v0e2 Atp6v1b2 Atp6v1e1 Atp6v1e2 Atp6v1g2 Atp6v1g3 Chp1 Chp2 Clcn3 Clcn7 Cox5a
Cox5b Cox6a2 Cox7a1 Ctns Cyb5b Cyc1 ENSRNOG00000065235 Ghitm Hvcn1 Letm1 LOC100361879 mt-Co1 mt-Co2 mt-Co3 mt-Cytb mt-Nd1 mt-Nd2 mt-Nd3 mt-Nd4 mt-Nd4l mt-Nd5 mt-Nd6 Ndufa10 Ndufa10l1 Ndufb7
Ndufs1 Ndufs2 Ndufs3 Ndufs4 Ndufs7 Ndufs8 Ndufv1 Ndufv2 Nnt Otop1 Otop2 Otop3 Slc11a1 Slc15a1 Slc15a2 Slc15a4 Slc16a1 Slc16a3 Slc17a5 Slc17a6 Slc17a7 Slc18a1 Slc18a2 Slc18a3 Slc18b1
Slc25a12 Slc25a13 Slc25a18 Slc25a22 Slc25a3 Slc2a13 Slc30a1 Slc30a2 Slc30a3 Slc30a4 Slc30a5 Slc30a8 Slc30a9 Slc32a1 Slc36a2 Slc36a3 Slc38a3 Slc38a5 Slc45a1 Slc45a2 Slc45a3 Slc45a4 Slc47a1 Slc47a2 Slc7a11
Slc9a1 Slc9a2 Slc9a3 Slc9a4 Slc9a5 Slc9a6 Slc9a7 Slc9a8 Slc9a9 Slc9b2 Slc9c1 Slc9c2 Slc9d1 Sting1 Surf1 Taf3 Tmem175 Uqcrfs1 Uqcrh

GO term: proton transmembrane transporter activity
Enables the transfer of a proton from one side of a membrane to the other.
Identifier: GO:0015078
Synonyms: hydrogen ion transmembrane transporter activity; proton transporter activity
Parent terms: is a monoatomic cation transmembrane transporter activity
Child terms with annotated genes: 3-sulfino-L-alanine: proton, glutamate antiporter activity (2); cytochrome-c oxidase activity (8); acetylcholine:proton antiporter activity (1); quinol-cytochrome-c reductase activity (5); NADH dehydrogenase (ubiquinone) activity (18); P-type proton-exporting transporter activity (2); proton-translocating NAD(P)+ transhydrogenase activity (1); proton channel activity (26); solute:proton symporter activity (20); monoamine:proton antiporter activity (4); polyamine:proton antiporter activity (1); azole:proton antiporter activity (2); proton-transporting ATPase activity, rotational mechanism (26); metal cation:proton antiporter activity (29); chloride:proton antiporter activity (2); L-glutamate:proton antiporter activity (2); glycine:proton antiporter activity (1); gamma-aminobutyric acid:proton antiporter activity (1); polyspecific organic cation:proton antiporter activity (2)
